Organism: Homo sapiens
Source: Enrichr library Virus-Host PPI P-HIPSTer 2020
Set type: human proteins that interact, or are predicted to interact, with a virus or viral protein
Resource: http://phipster.org/

Genes (15):
- MYL12A (myosin light chain 12A)
- MYL12B (myosin light chain 12B)
- MYL9 (myosin light chain 9)
- SFN (stratifin)
- TUBA1A (tubulin alpha 1a)
- TUBA3C (tubulin alpha 3c)
- TUBA3E (tubulin alpha 3e)
- TUBA4A (tubulin alpha 4a)
- TUBA8 (tubulin alpha 8)
- YWHAB (tyrosine 3-monooxygenase/tryptophan 5-monooxygenase activation protein beta)
- YWHAE (tyrosine 3-monooxygenase/tryptophan 5-monooxygenase activation protein epsilon)
- YWHAG (tyrosine 3-monooxygenase/tryptophan 5-monooxygenase activation protein gamma)
- YWHAH (tyrosine 3-monooxygenase/tryptophan 5-monooxygenase activation protein eta)
- YWHAQ (tyrosine 3-monooxygenase/tryptophan 5-monooxygenase activation protein theta)
- YWHAZ (tyrosine 3-monooxygenase/tryptophan 5-monooxygenase activation protein zeta)

Gene list: Norovirus GI RdRp
